# paranode region of axon

Organism: Xenopus laevis
Source: Gene Ontology annotations
Aspect: cellular component
Evidence codes: IEA electronic annotation

An axon part that is located adjacent to the nodes of Ranvier and surrounded by lateral loop portions of myelin sheath.

Genes annotated directly (2):
- ncmap.L (non-compact myelin associated protein L homeolog): located in, IEA
- ncmap.S (non-compact myelin associated protein S homeolog): located in, IEA

Identifier: GO:0033270
Synonyms: paranode
Parent terms: is a cellular anatomical structure; part of main axon
